forelimb morphogenesis
Homo sapiens, miEAA, miRPathDB GO Biological process mature

microRNAs (6):
hsa-miR-200c-3p, hsa-miR-21-5p, hsa-miR-210-3p, hsa-miR-3162-3p, hsa-miR-34c-5p, hsa-miR-497-5p
